Organism: Homo sapiens
Source: Enrichr library ENCODE TF ChIP-seq 2015 (part 1 of 2)
Set type: target genes near binding peaks of a transcription factor in ChIP experiments
Resource: http://genome.ucsc.edu/ENCODE/downloads.html

Genes (3293):
AAAS, AAGAB, AAMP, AARS2, ABCA15P, ABCA5, ABCC1, ABCC10, ABCC4, ABCD1, ABCD3, ABCF2, ABCG2, ABHD1, ABHD11, ABHD12B, ABHD13, ABHD14A, ABHD14A-ACY1, ABHD17C, ABHD2, ABLIM3, ABR, ABRAXAS2, ABT1,
ABTB1, ABTB2, ABTB3, ACACA, ACAD11, ACAD8, ACADSB, ACBD3, ACBD5, ACBD7, ACE, ACER2, ACLY, ACO2, ACOT13, ACOT8, ACOT9, ACOX1, ACOX3, ACP2, ACSL1, ACTL6B, ACTR5, ACTR6, ACVR1C,
ACY3, ADA, ADAM15, ADAM22, ADAM9, ADAMTS2, ADAMTS6, ADAMTS7, ADAMTSL5, ADAP1, ADARB1, ADAT2, ADCY6, ADD1, ADD2, ADD3, ADGRA1, ADGRA2, ADGRG6, ADGRV1, ADI1, ADM2, ADPGK, ADPRH, ADPRM,
ADPRS, ADSL, AFDN, AFF1, AFF4, AFG1L, AGL, AGO1, AGO3, AHSA1, AIDA, AIFM1, AIMP1, AIMP2, AK3, AK9, AKAIN1, AKAP17A, AKAP7, AKIP1, AKR1A1, ALAD, ALAS1, ALDH4A1, ALDH5A1,
ALDH6A1, ALDOA, ALDOC, ALG1, ALG12, ALG5, ALKBH1, ALKBH2, ALKBH3, ALOX5, AMACR, AMIGO1, AMMECR1L, AMN1, AMOTL2, AMZ2P1, ANAPC1, ANAPC15, ANAPC16, ANKEF1, ANKRD10, ANKRD13B, ANKRD16, ANKRD17, ANKRD18DP,
ANKRD34A, ANKRD44, ANKRD49, ANKRD52, ANKRD54, ANKRD6, ANKRD63, ANKS3, ANTKMT, ANXA2, ANXA2P2, ANXA4, AOPEP, AP2A2, AP3D1, AP3M1, AP3S1, AP5M1, APBB1, APBB3, APLF, APOA1, APOBEC3C, APOBR, APOO,
APOOL, APPL2, APTX, AQP10, AQP8, AQR, ARB2A, AREL1, ARFGAP1, ARFGAP2, ARFGEF1, ARFGEF3, ARFIP1, ARFIP2, ARFRP1, ARG2, ARHGAP1, ARHGAP18, ARHGAP21, ARHGAP22, ARHGAP5, ARHGDIB, ARHGDIG, ARHGEF12, ARHGEF16,
ARHGEF17, ARHGEF39, ARID1A, ARID2, ARIH2, ARL1, ARL2BP, ARL3, ARL6IP1, ARL6IP5, ARL8A, ARL8B, ARMC1, ARMC5, ARMC7, ARMH4, ARPC5L, ARRB2, ASAH2B, ASAP1, ASAP2, ASAP3, ASB1, ASB13, ASB15,
ASB3, ASCC2, ASCC3, ASH2L, ASPHD2, ASPSCR1, ASS1, ATAD5, ATE1, ATF6B, ATG16L2, ATG3, ATG4C, ATG7, ATM, ATN1, ATOSB, ATOX1, ATP10D, ATP11A, ATP1A1-AS1, ATP1B1, ATP1B3, ATP2A3, ATP2B4,
ATP5F1D, ATP5MC3, ATP5MJ, ATP6AP1, ATP6V0A1, ATP6V0A2, ATP6V1C1, ATP6V1E1, ATP6V1G1, ATP6V1G2, ATP7B, ATP8A1, ATPSCKMT, ATR, ATRIP, ATXN10, ATXN7L1, AUNIP, AUP1, AURKA, AVL9, AVPI1, AXIN1, AZIN2, B3GALNT2,
B4GALNT1, B4GALT1, BACH1, BAG5, BAK1, BAX, BBLN, BBS1, BBS2, BBS9, BCAM, BCAR3, BCAS4, BCAT2, BCKDHA, BCKDHB, BCKDK, BCL10, BCL2L1, BCL2L2, BCL2L2-PABPN1, BCL3, BCL7C, BCLAF1, BCRP2,
BDH2, BEAN1, BECN1, BET1, BET1L, BFAR, BICD2, BIN1, BIN3, BIRC3, BLCAP, BMAL2, BMF, BMP8A, BMPR1A, BMS1P4, BNIP1, BNIP3L, BOD1L1, BOLA3-DT, BOP1, BPGM, BPNT1, BRCC3, BRD3,
BRD8, BRD9, BRF2, BRICD5, BRME1, BRMS1, BRPF1, BRPF3, BSND, BTAF1, BTBD10, BTBD18, BTD, BTF3, BTRC, BUD13, BUD23, BUD31, BYSL, C11orf24, C11ORF48, C11orf52, C11orf58, C11orf65, C11orf71,
C15orf61, C16orf46, C16orf86, C17orf58, C17orf75, C19orf25, C19orf48P, C1orf159, C1orf52, C1orf56, C1orf74, C1QBP, C1QL1, C1QL4, C20orf96, C2CD2, C2CD2L, C2orf68, C3AR1, C3orf38, C5orf22, C5orf34, C5orf63, C6orf52, C8orf82,
C9orf78, CA14, CACNB1, CACYBP, CALB1, CALB2, CALCOCO1, CALCRL, CALHM5, CALM1, CALM3, CAMK1, CAMK1D, CAMK4, CAMLG, CAND2, CAPN12, CAPN15, CAPZB, CARD9, CARF, CARINH, CARMIL3, CARS1, CARS2,
CASC2, CASC3, CASKIN1, CASS4, CAST, CATIP, CATSPERG, CBARP, CBLL1, CBX3, CC2D1A, CCDC110, CCDC121, CCDC124, CCDC13, CCDC137, CCDC152, CCDC169, CCDC169-SOHLH2, CCDC174, CCDC178, CCDC18, CCDC180, CCDC24, CCDC34,
CCDC51, CCDC59, CCDC61, CCDC68, CCDC82, CCDC9, CCDC92, CCDC9B, CCM2, CCN1, CCNE1, CCNE2, CCNO, CCSER2, CCT4, CCT6A, CCT6A2P, CCZ1, CCZ1B, CD274, CD276, CD2BP2, CD33, CD46, CD52,
CD55, CD59, CD63, CD80, CD93, CDC37, CDC42BPA, CDC42BPB, CDC42EP1, CDC42EP2, CDC42EP3, CDC42SE1, CDC50A, CDC73, CDCA5, CDH15, CDHR1, CDIN1, CDK11A, CDK11B, CDK19, CDK2AP2, CDK5RAP2, CDKAL1, CDKL3,
CDKN2AIP, CEBPA, CENPC, CENPE, CENPF, CENPH, CENPL, CEP104, CEP152, CEP170B, CEP19, CEP20, CEP250, CEP44, CEP57, CEP57L1, CEP76, CEP83, CERK, CERS6, CES3, CETN4P, CFAP20, CFAP20DC, CFAP221,
CFAP410, CFAP61, CFAP68, CFAP69, CFAP74, CFD, CFL1P1, CGGBP1, CGNL1, CGRRF1, CHAC1, CHCHD2, CHCHD5, CHD4, CHD9, CHDH, CHERP, CHMP4C, CHMP6, CHN1, CHST13, CHST2, CHST8, CHTF8, CHUK,
CIAPIN1, CIC, CILK1, CIMAP1D, CINP, CIRSR, CKLF, CKLF-CMTM1, CLASP1, CLASP2, CLCN5, CLEC11A, CLINT1, CLIP2, CLPP, CLTA, CLYBL, CMC1, CMC4, CMTR1, CNN2, CNNM2, CNOT11, CNOT2, CNOT6L,
CNOT8, CNPY1, CNR1, CNTN2, CNTROB, COA3, COA5, COA6, COA7, COASY, COCH, COG2, COL15A1, COL6A2, COL9A3, COMMD10, COMMD2, COMMD3, COMMD3-BMI1, COMMD4, COMMD6, COMMD8, COMMD9, COMTD1, COPE,
COPS3, COPS4, COPS7B, COPS9, COQ10A, COQ5, CORO1B, COX10, COX11, COX14, COX16, COX7B, COX7C, COXFA4, CPA6, CPAP, CPEB3, CPLX1, CPSF1, CPSF2, CPSF4, CPSF7, CR2, CRACR2A, CRAMP1,
CRBN, CREB1, CREB3, CREBBP, CREBL2, CRISPLD2, CRNDE, CROT, CSAG1, CSDE1, CSGALNACT2, CSNK1A1, CSNK1G1, CSNK1G2, CSPG4, CSPP1, CSRP1, CSTF1, CSTF2, CSTF3, CSTPP1, CTBP1-DT, CTDNEP1, CTDSPL, CTF1,
CTHRC1, CTNNBIP1, CTNND1, CTSF, CTSH, CTSL, CTTNBP2NL, CUEDC2, CUL1, CUL9, CUTA, CUTC, CWC15, CWC22, CWF19L1, CXCL3, CXorf58, CYB561D1, CYB5D2, CYB5R4, CYBA, CYC1, CYP2U1, CYP46A1, CYP4V2,
CYRIB, CYTH3, CZIB, DAAM2, DAGLA, DARS2, DBI, DBNL, DBT, DCAF15, DCAF17, DCP1A, DCP1B, DCPH1, DCTD, DCTN1, DCTN5, DCTN6, DCUN1D4, DDAH2, DDB1, DDIAS, DDOST, DDX11L2, DDX18,
DDX19A, DDX21, DDX24, DDX39A, DDX46, DDX5, DDX50, DDX51, DDX54, DDX59, DDX6, DDX60L, DEAF1, DECR2, DEF6, DELE1, DENND11, DENND1B, DENND2C, DEPDC7, DEPP1, DESI1, DET1, DEXI, DGAT2,
DGKQ, DHCR24, DHCR7, DHDH, DHFR, DHODH, DHRS11, DHRS7, DHRSX, DHTKD1, DHX29, DHX34, DHX35, DHX38, DHX57, DHX8, DIMT1, DIPK1A, DIS3, DISP1, DISP2, DKKL1, DLG4, DMAC2, DMAC2L,
DMAP1, DMGDH, DMXL1, DNAAF11, DNAAF5, DNAAF8, DNAJA1, DNAJB14, DNAJC11, DNAJC13, DNAJC14, DNAJC2, DNAJC24, DNAJC25, DNAJC25-GNG10, DNAJC3, DNAJC30, DNAJC5, DNAJC7, DNAJC9, DNAL1, DNAL4, DNASE2, DNMT1, DNMT3A,
DNTTIP1, DNTTIP2, DOCK4, DOCK8, DOK1, DOK4, DOK7, DPH1, DPH2, DPH3, DPH6, DPH7, DPP9, DPPA2, DPY19L4, DRC5, DRG2, DROSHA, DSG2, DTWD1, DTX1, DTX3L, DTYMK, DUS1L, DUS4L,
DUSP18, DUSP21, DUSP5, DUSP9, DUT, DYNLRB2, DYNLT3, DYRK3, DYSF, E2F4, E2F7, EAF1, ECI1, ECM1, ECT2L, EDARADD, EDC3, EDC4, EDEM1, EDEM2, EDEM3, EEF1A2, EEF1AKMT2, EEF1AKMT3, EEF1B2,
EEIG1, EFCAB14, EFCAB7, EFHD1, EFHD2, EFNA1, EFNA2, EFNA3, EFNB1, EFR3B, EHD1, EHD4, EIF1AD, EIF2AK2, EIF2B1, EIF2B2, EIF2S3, EIF3D, EIF3G, EIF3H, EIF3L, EIF3M, EIF4B, EIF4EBP3, EIF4ENIF1,
EIF5A, EIF6, EIPR1, ELAC2, ELK3, ELOC, ELOVL1, EMC7, EME1, EMILIN2, EML5, EMP2, EMX1, ENDOD1, ENHO, ENKD1, ENOSF1, ENPP1, ENPP3, ENTPD3, ENTPD7, ENTREP3, EOGT, EPB41L2, EPB41L4B,
EPG5, EPHB4, EPHX1, EPOR, ERAL1, ERBB2, ERCC3, ERCC6, ERCC6L, ERF, ERG28, ERGIC1, ERGIC3, ERH, ERI3, ERICH1, ERLEC1, ERLIN1, ERP44, ERRFI1, ESAM, ESR2, ESRRA, ETF1, ETHE1,
ETV3, EWSR1, EXD2, EXD3, EXOC5, EXOSC1, EXOSC7, EZH1, F2RL1, F5, FA2H, FAAP100, FAAP24, FADS3, FAHD2A, FAM110A, FAM111A, FAM114A1, FAM114A2, FAM124B, FAM13A, FAM162A, FAM168A, FAM185A, FAM199X,
FAM204A, FAM220A, FAM222A, FAM227B, FAM229B, FAM234B, FAM241B, FAM3A, FAM43A, FAM53B, FAM86HP, FAN1, FANCL, FANCM, FASN, FASTKD4, FAU, FAXDC2, FBF1, FBL, FBXL6, FBXL8, FBXL9P, FBXO11, FBXO17,
FBXO24, FBXO27, FBXO38, FBXO4, FBXO44, FBXO46, FBXW2, FBXW8, FCF1, FCSK, FEM1A, FEN1, FERMT3, FGD2, FGF22, FGF9, FGGY, FHL3, FHOD1, FHOD3, FICD, FIG4, FIZ1, FKBP14, FKBP1A,
FKBP1A-SDCBP2, FKBP1B, FKBP2, FKTN, FLAD1, FLCN, FLJ36000, FLJ40852, FLJ90757, FLT1, FMC1, FMNL2, FMR1, FN1, FN3K, FNBP1, FNDC4, FNTB, FOSL2, FOXA1, FOXD1, FOXJ2, FOXM1, FOXO3, FOXRED1,
FRA10AC1, FRG1BP, FRMD4B, FRMPD1, FRRS1, FSBP, FSIP1, FTCDNL1, FTO, FTSJ1, FTSJ3, FUBP3, FUZ, FXYD5, FYRD1, FZD2, FZD5, FZD7, FZD9, G6PD, GAB1, GABBR2, GABPB1-IT1, GADD45B, GAL,
GAL3ST4, GALNT10, GALNT18, GALNT4, GALNT5, GAN, GAPDH, GAR1, GART, GATA1, GATC, GATD3, GBA1, GBGT1, GCAT, GCC2, GCKR, GCNT2, GCSH, GDAP2, GDF2, GDI2, GEM, GEMIN2, GEMIN4,
GEMIN5, GEMIN6, GEMIN8, GEN1, GET1, GFER, GFPT1, GGT7, GHDC, GHRL, GID8, GINS1, GINS3, GIPC3, GIPR, GIT1, GJC3, GLB1L, GLB1L3, GLI4, GLMN, GLRA1, GLT8D1, GLT8D2, GLTP,
GLUD2, GLYCTK, GMDS, GMEB1, GMFB, GMFG, GNA12, GNA13, GNAI3, GNAL, GNAO1-AS1, GNAZ, GNB1, GNB2, GNG12, GNPDA1, GNPDA2, GNPTAB, GNPTG, GNS, GOLGA5, GOLGA8B, GORAB, GOSR1, GOSR2,
GP6, GPAA1, GPALPP1, GPC5, GPKOW, GPN3, GPR160, GPR161, GPR20, GPR3, GPRC5B, GPS1, GPS2, GRAMD1A, GRAMD1C, GRAP2, GRK4, GSN, GSTA4, GSTCD, GSTM4, GTF2F2, GTF2H2C, GTF2H2C_2, GTF3C1,
GTF3C5, GTF3C6, GTPBP10, GTSF1, GUSB, GUSBP1, GXYLT2, GYPE, H2AC6, H2AC7, H2AZ2, H2BC11, H2BC17, H3C12, H3C13, H3C4, H4C11, H4C5, HACD2, HACL1, HADH, HADHA, HADHB, HARS1, HARS2,
HASPIN, HAUS2, HAX1, HBD, HBS1L, HCCS, HCN3, HDAC1, HDAC2, HDAC3, HDAC6, HDAC9, HDGFL3, HEATR1, HEATR5B, HEBP2, HECTD2, HECTD3, HECTD4, HEG1, HELB, HELQ, HELZ, HEPH, HERC2P2,
HERC3, HES1, HEXA, HEXA-AS1, HEY2, HIBADH, HIC1, HILPDA, HIPK2, HIRA, HLA-E, HM13, HMGB2, HMGCL, HMOX2, HNRNPA1L2, HNRNPDL, HNRNPH1, HNRNPK, HNRNPL, HNRNPUL1, HOMER1, HOMER3, HOOK2, HOXB6,
HOXD8, HP1BP3, HPCAL4, HPGD, HPS4, HPS5, HR, HROB, HS3ST3B1, HSD11B2, HSD17B11, HSDL2, HSPA4, HSPA5, HSPA9, HSPBAP1, HTR1E, HTR7, HUS1, HYAL3, HYCC2, HYI, IBTK, ICAM1, ICAM4,
ICE2, IDI1, IFI27L1, IFI35, IFIT5, IFITM3, IFNGR1, IFT122, IFT22, IFT25, IFT46, IFT52, IFT56, IFT57, IFT70B, IFTAP, IGDCC4, IGFBP4, IGSF3, IGSF8, IKZF2, IKZF3, IL10RA, IL11RA, IL17RC,
IL17RE, IL20RB, IL34, IL40, IL4R, IL6ST, IMP4, IMPDH1, INCA1, ING2, INKA2, INO80B, INO80B-WBP1, INO80E, INPP5A, INPP5B, INPP5F, INSIG2, INSM2, INTS1, INTS11, INTS14, INTS15, INTS3, INTS8,
IPO13, IPO4, IPO9, IQCB1, IQCH, IQGAP2, IRAK1BP1, IRAK4, IRF3, IRF9, ISG15, ISG20, IST1, ISYNA1, ITGA5, ITGA6, ITGB1BP1, ITM2C, ITPA, IWS1, JADE2, JCAD, JDP2, JPX, KBTBD3,
KBTBD7, KCNG1, KCNG3, KCNH1, KCNJ2-AS1, KCNK3, KCNQ1OT1, KCNS1, KCNS2, KCNT1, KCTD11, KCTD18, KCTD21, KCTD5, KCTD6, KCTD9, KDELR1, KDELR3, KDM3A, KDM5A, KEL, KHDC4, KHSRP, KIAA0319, KIAA0319L,
KIAA0586, KIAA0753, KIAA0825, KIAA1549, KIAA1586, KIAA2013, KIF13B, KIF14, KIF16B, KIF18A, KIF19, KIF20A, KIF21B, KIF4A, KIF5A, KIF9, KISS1R, KLC3, KLF13, KLF14, KLF3, KLHL12, KLHL17, KLHL18, KLHL2,
KLHL29, KLHL6, KLK10, KMT2C, KMT5C, KNDC1, KNOP1, KPNA4, KRABD3, KRR1, KRT10, KRT8, KTN1-AS1, KYAT1, L3MBTL3, LACTB, LAD1, LAMB2, LAMP1, LAPTM4A, LARGE1, LARS1, LARS2, LASP1, LCA5,
LCLAT1, LCORL, LCP2, LDAF1, LDB1, LDHD, LDLRAD3, LENEP, LEPR, LETM1, LFNG, LGALS12, LGALS3, LGALSL, LHFPL5, LHX4, LIAS, LIAT1, LIG1, LIG4, LIMD2, LIMK2, LIMS1, LIN54, LINC00173,
LINC00221, LINC00240, LINC00265, LINC00526, LINC01194, LINC01530, LINC02872, LIX1, LMNB2, LMOD1, LNP1, LNX1, LNX2, LOC100129518, LOC100130581, LOC100131067, LOC100132526, LOC100132707, LOC100132774, LOC100133612, LOC100133991, LOC100134713, LOC100233209, LOC100268168, LOC100272217,
LOC100286844, LOC100287042, LOC100287846, LOC100288181, LOC100288432, LOC100288846, LOC100289341, LOC100289561, LOC100292680, LOC100302401, LOC100302640, LOC100499484, LOC100505549, LOC100505648, LOC100505687, LOC100505702, LOC100505738, LOC100505894, LOC100506012, LOC100506178, LOC100506190, LOC100506207, LOC100506233, LOC100506368, LOC100506649,
LOC100506668, LOC100506713, LOC100506844, LOC100506874, LOC100506963, LOC100507032, LOC100507173, LOC100507250, LOC100507266, LOC100507299, LOC100507373, LOC100507466, LOC100507501, LOC100507564, LOC100507589, LOC100507634, LOC100616668, LOC100630923, LOC144486, LOC147804, LOC148413, LOC148709, LOC150197, LOC150776, LOC154761,
LOC158572, LOC219731, LOC253039, LOC257358, LOC283050, LOC283089, LOC283922, LOC284023, LOC284385, LOC284648, LOC284751, LOC285441, LOC285547, LOC285972, LOC339290, LOC388553, LOC388796, LOC400752, LOC401052, LOC401397, LOC439949, LOC439994, LOC440434, LOC440925, LOC642852,
LOC643650, LOC643770, LOC645434, LOC645513, LOC646626, LOC646762, LOC646903, LOC648691, LOC728613, LOC728739, LOC729156, LOC729176, LOC729234, LOC730091, LOC730101, LOC730102, LOC730227, LOC731275, LOC731779, LOXL2, LOXL4, LRATD1, LRATD2, LRG1, LRRC2,
LRRC25, LRRC26, LRRC36, LRRC40, LRRC57, LRRC59, LRRC75B, LRRC8A, LRRC8B, LRRC8E, LRRK1, LSM1, LSM10, LSM14A, LSM14B, LSM4, LSM7, LTO1, LTV1, LY75, LY75-CD302, LYAR, LYN, LYRM2, LYRM4,
LYRM7, LYSET, LYSMD1, MAGEB2, MAGEC1, MAGEC2, MAGEF1, MAGOH, MAGOHB, MAK16, MAML2, MAMLD1, MAN1A2, MANEAL, MANSC1, MAP1S, MAP2K2, MAP2K5, MAP3K11, MAP3K12, MAP3K14, MAPK4, MAPK8IP3, MAPKAPK5, MAPKBP1,
MAPT, MARCHF2, MARCHF7, MARCKSL1, MARF1, MARK1, MARS1, MAST1, MAU2, MB, MBNL2, MBTPS1, MCCC2, MCEE, MCM10, MCM2, MCM8, MCOLN1, MCOLN3, MCRIP2, MDC1, MDGA1, MDH2, MDM4, MDN1,
MDP1, ME1, MEA1, MEAF6, MECR, MED10, MED12, MED13L, MED14, MED18, MED20, MED22, MED23, MED24, MED25, MED26, MED28, MED4, MED9, MEF2B, MEGF8, MEGF9, MERTK, METAP1D, METAP2,
METTL15, METTL16, METTL18, METTL21A, METTL25, METTL27, METTL2A, METTL2B, METTL3, METTL6, MFAP3, MFN2, MFSD6, MGC16275, MGC72080, MGME1, MGST3, MICAL3, MICALL1, MID1IP1, MIEN1, MIER3, MIGA1, MIPEP, MIPOL1,
MIR1-1, MIR1181, MIR1208, MIR1281, MIR1322, MIR148A, MIR149, MIR181A2HG, MIR1915, MIR200A, MIR200B, MIR2861, MIR3178, MIR3180-5, MIR3189, MIR320A, MIR326, MIR3649, MIR3936HG, MIR423, MIR4435-1, MIR4435-2, MIR4449, MIR4461, MIR4492

Set: UBTF K562 hg19
